MYC 19915707 CHIPCHIP AK7 HUMAN
Homo sapiens, ChEA3, literature ChIP-seq library

Content: genes bound by the factor in one published ChIP-seq study

Putative targets (1958):
IL25, IRX4, MUC2, ALX3, H2AC25, PTTG1IP, HKDC1, SYTL2, TENT2, SIRT2, SH3GLB1, FGD4, SBSN, LBP, RPS9, MAPK9, CLGN, ASH2L, SLC5A8, ATP6V0D1, PDYN, UPF3A, SALL4, COL15A1, HTR2A,
SALL1, TRIM21, CEP295NL, ACOX2, LY6G5B, COLEC12, APOL6, CRTC2, MLPH, ATP10A, ASB3, CDS1, COL28A1, EXOSC3, TENM4, FOLR2, SRSF3, ZEB2, VPS37D, IPPK, GNAS, DNA2, TRIM7, LPL, KLRK1,
HCFC1R1, ANKRD6, ARL5B, MED25, TOR3A, PRMT6, DOCK9, DENND2D, H2BC3, GLP1R, PNLDC1, RPL37A, SH3BGRL3, OTOP2, U2AF1, CEACAM16, MTA2, ARHGAP18, PKP2, H2AC6, SPTLC1, DSTN, STEAP1, FBXW7, MFAP2,
NMRK2, ZCCHC10, LYPLA1, OSBPL1A, DAB2, RNF34, F2RL1, GP2, PRPF31, TGFB1I1, TMEM100, ARHGEF4, CLPTM1, DMRTA2, GGTA1P, WDR35, UNKL, TESK2, ENO2, PCDH17, ISCA1, PPP1R9B, TECRL, SYT4, USP48,
THBS3, MPP2, CEP170, GAD2, CREB5, TOR1AIP1, DDI2, INPP5B, ZBTB7B, MMP7, MDGA2, HTR4, UBASH3A, SHB, CALB2, PPA1, B3GNT8, LSM10, LMAN2, RSPO3, NHP2, BTRC, H2AC1, ALDH18A1, CARD11,
VEPH1, FBXW5, ADH1A, ABLIM1, PPP2R2B, UTRN, SYT16, SELENBP1, CXXC1, CRABP2, CAP1, DBX1, RPIA, DYNC2LI1, RAG1, ZCCHC8, TMEM53, SIRT5, TRAF3, ELL3, CTDSP2, BCAR1, FBN1, FGD3, SYF2,
GPR132, ALOX5AP, PTK6, UNC13A, AHI1, DCXR, IRF8, ABHD6, ABCA5, ARL4C, TEK, CUX2, CCNL2, PTPRR, H4C8, NUDT1, DRGX, TM4SF20, RALB, CD207, PAWR, OTP, WDR41, NALF2, PLK4,
PSMC5, HSPB1, PTPN12, PRMT8, SEC13, PROKR1, CD2AP, ENPP1, CREB3L3, IFITM5, BAZ1B, MIER2, THRB, RSPH3, ZSWIM3, MS4A2, TEX15, PTPRE, NPM3, MSC, NLGN1, RIBC2, MYO7A, IFI44, CHST10,
HELLS, SUZ12, FBF1, HCRTR1, FABP9, BRD2, PEBP1, ARF6, PRAM1, HOXB8, IL12A, LSP1, VEZF1, CLPB, PABPC4, SERPINA10, GPSM2, SLC39A8, COMMD2, RXRA, INSL5, PLEKHB2, ETS1, PCGF5, CRISP3,
SYT11, CLEC5A, MON2, DTNB, TMCC2, CHCHD2, ZNRF2, TTLL3, GIMAP1, FHL3, MTUS1, OTOF, PIGS, PILRB, ATP1A2, R3HDM2, SLC9A5, FGFR2, CPNE2, MYNN, ETS2, MYC, PTPN6, ABCF3, KDM2B,
PPIP5K1, RNASEH2A, ALKBH6, CCN4, FNDC3B, TCF7L2, CFDP1, CAPN13, ZBTB11, SHROOM3, CRACR2B, BZW1, IGFBP5, USP1, ARHGEF10, NALCN, SFMBT2, USP54, SORBS1, IL23A, DMTN, NOS3, ADD1, ANK3, FBXO43,
ZDHHC8, VSX2, MADD, SIX2, UBR1, SYCP3, ENG, S100A3, COL5A3, SEC24B, HDAC4, FUBP3, TRIM34, TUBD1, ADGRF1, EIF3H, TFPI2, REXO1, JPH1, NCAM2, H2BC8, PSMD13, SERTAD2, NME7, DNMT3B,
JUP, BCO1, DBP, SLC25A51, SDF2, EED, PLCB3, GGNBP2, TAAR6, UAP1L1, PROP1, CHUK, DLGAP4, STRBP, DCP1B, NKG7, PPP4R1, GDPD3, SLC1A2, ABL2, SAMD4A, ATP2B1, ITGB1, SMARCA2, CNBP,
LIAS, RPN2, GLT8D2, VPS16, CCHCR1, LRRC39, TRAM2, PTPN11, ITPR3, WWC2, DHRS7, SCARB2, ABCF2, TSHZ3, NR1I2, NPB, AHCTF1, MMP21, TSHZ1, GPR141, PRSS12, ANKRD28, WFIKKN2, MMP24, SLC34A2,
CLDN23, STX2, AFG2B, ABCB6, SSPN, MDFI, ABCC8, TRIM16, GPR26, TICAM2, SFRP2, BCL3, EPPIN, RPS6KC1, GCNT1, HACL2, SPPL3, CEP250, ARHGAP22, TNFSF10, PLXNA4, ITGAV, LCK, DAP3, BCL2L1,
PRSS3, CYP46A1, ABL1, RPL38, IL36A, CBARP, ARHGAP24, F7, TBC1D20, PIK3C2A, ARRB1, PCNP, RGS10, FOXC2, TGM6, GSTM3, KLK11, CLRN3, PVR, GIPC3, CMAS, B3GNT2, SRC, VAV1, IDE,
MED28, COX8BP, CCDC80, SUSD4, ANAPC1, BTBD3, ANXA4, RPRML, SPATA20, PDE2A, FBXO31, KIF21B, H2BC4, SAA2, CELF1, ATP13A1, NUCB2, CCNG2, SP8, AICDA, GFI1, MIOX, H3-3B, UCP3, GLRX2,
RPL21, EIF4EBP2, RAN, RING1, SFT2D2, PTDSS2, SDK2, NDST1, GORASP2, NEK1, RPS11, PHYHIP, SELENOW, LYPLA2, LHX6, TYRP1, POLD3, COX6A1, TXNRD1, SYNPR, GTF2I, ASIC2, LONRF2, USP10, GABARAP,
WNT5A, INSIG1, RAB15, HAS1, CLTA, TBL2, TSHB, OAS2, BMI1, SLC20A1, LIM2, CDC37L1, ACIN1, PPM1E, CDC34, TACC1, KRTAP6-2, KPNA3, ATP6V1F, SEMA4D, QTMAN, KLHL24, SNF8, WNT10B, EZH2,
WBP1, P2RX2, AUTS2, NRXN2, IL3RA, NDRG4, TRIM28, PIH1D1, USP35, BTBD10, PTPRD, TNXB, GIGYF1, PKLR, LOXL3, SPRR2D, RNF144A, LZTR1, CLNS1A, SGK2, POGK, AXIN2, SLC8A2, SOCS2, FUBP1,
CELF4, ADD3, PRDM10, TPK1, TLK2, ISL1, LDLRAD2, RANBP9, SLC35F5, TBXAS1, DLD, MYH8, UNC119, MPC2, UBE3A, PDGFD, TSPAN5, IRAG1, MYO1F, RHBDD3, ZSWIM5, MRPL30, BCAS1, SDK1, GALNT18,
PRR14, RPS23, PHTF2, ZMYM1, ZBTB32, DLGAP3, TTLL5, ENDOD1, CROT, BIK, SGO1, PTCH1, PGBD5, CDC42EP1, SDCBP, ASGR2, GABRA2, HLX, RAB5C, TLCD4, SETMAR, SLC22A15, PPT1, TRAPPC6A, ARHGEF2,
FBXL18, MAP4K4, MCM4, NPHS2, CAV3, SPAG9, AP4M1, FASN, GCNT2, TBC1D24, PLOD3, HAND1, POU3F2, TXLNB, PTBP2, AP3S1, MED17, GAS7, TOP3B, ATXN2L, SAA1, CDKN2A, EPB41L1, FRYL, IL31RA,
RFK, BICD2, CLCA4, FIGNL1, MMP2, BBOX1, FGF3, CPA1, PPP6R2, RFX2, SLC12A7, LGALS3BP, TMEM165, SLC27A4, BRPF1, PLEC, SUN2, POU6F1, MYL1, SLC35B3, MIDN, LRRC52, GDPD1, ELMO2, GHSR,
IMP4, MICAL3, CBLC, COL16A1, PFDN5, NDUFV2, THYN1, MANBA, HIRA, SCN7A, KCNAB1, STAT1, MTG2, PLEKHA7, SULT2B1, CDK6, RASIP1, CYP7B1, MACO1, RIMS1, ACTRT2, ABCG2, GATA6, RGS3, GABARAPL1,
PDCD2, FARP1, DDX21, LRRN1, ARF1, MTMR2, LARP1, RAB27B, FLCN, ELANE, SNCA, DAZAP2, ATOH7, WNK2, EBF1, TRPV5, PLEKHA6, HESX1, CLCF1, SNX11, MMD, AGA, FUT2, PTGER4, TGIF2,
ETF1, RIOK2, CCIN, MIB1, SS18, SLC23A1, RANBP2, PSMB6, PELI2, CASP6, EGR1, DPP3, NCALD, GABBR1, BOLA1, TEKT2, POLI, THAP3, KCNA1, GJB2, TSSC4, EPHA2, CABP1, WHRN, ASAH2,
EN1, ACOT7, ACTN1, RPRM, SASS6, ITGA3, RFX5, RER1, ATP10D, SCAMP4, BOLL, CDRT4, VPS18, MUTYH, KIN, HNRNPF, GRIN2D, ANGPT4, PADI1, BMAL1, SAC3D1, LITAF, TAC4, NINJ1, AOAH,
KRTAP5-4, ENTPD7, SLC9A4, SNX18, GPR84, ARRDC4, KIFC1, PNPLA6, PA2G4, FLRT2, COL1A1, PDE10A, RRAGC, ERCC8, RPF2, BTBD9, IL1R1, MYLK, S100B, FPR1, ANAPC7, NR1D2, ADAMTS1, PDCD6, VAV3,
TYW1, CCL2, PADI3, ISG20, TACR2, ITGB4, GALNT5, CD8B, KLF5, FCRLA, ANKRD23, SIDT1, ARMCX3, PBK, DCTN6, NOSTRIN, ANKMY1, UNC5A, NDUFA9, CD200R1, PIK3R1, SERPINB11, BCL7A, HIBCH, HOXD9,
NDFIP1, SLC25A35, DDB2, RPL27A, TRIM24, POLM, HAVCR1, CIAPIN1, DYRK2, CATSPER1, ISG15, SMARCD2, H3C6, ZDHHC12, TMEM45A, CD6, VGLL4, TAF5, SYCN, RAB3B, PDGFB, GRIN2A, PRAP1, MPPED1, HIGD2A,
IER2, CPT1C, CTCF, PON3, DHCR7, KLF2, GPR176, H2BC11, SLC7A13, ICA1L, FNDC7, RAD23B, GUCY1A1, PRODH2, YWHAZ, PASK, CD70, MDN1, NELL2, BTNL2, MRPS28, CCNC, LSM8, RANGAP1, DHX9,
CXCL9, NSRP1, ARHGAP25, STARD9, CCDC38, MYOF, PLOD1, AGER, PPP3CA, IPO4, XPO6, LHB, HS3ST3A1, SLC22A8, MRPL27, MAPK4, DUSP26, SLC35D2, RGS5, GRHL1, MOB3C, POLR1A, CCDC39, MCPH1, CHN2,
GALNT6, PIP5K1B, SLC25A17, ATG9B, NRARP, VPS26C, AKR1D1, CLDN8, NUBP1, PHOSPHO1, SIPA1L1, TMIGD1, RHAG, SRSF4, BUB3, MLC1, SH3BP2, ATF5, MS4A7, SLC8A1, TMEM44, SMC6, H4C14, SPEF1, FN1,
CBX6, FCGRT, BCL10, MUC3A, SENP2, SHBG, SARS1, ANKRD13A, ANKRD17, ANGPTL2, GPATCH4, SLC2A10, ELL2, SLC18A1, OSMR, TUFT1, FGF22, SOD1, MGA, RHD, CEP78, PARN, COL4A2, RNF126, PPP4R2,
EFHB, CD37, CTSZ, TNFSF11, HSH2D, CDYL, ACSM2A, THEM4, ADAP1, HIC1, LAPTM5, HABP2, RORC, LCAT, METTL2A, RTN4, ANXA8, EML5, TTLL11, GJC2, CLIP1, GTF2H4, DEPTOR, AZIN1, RNF20,
UBE3B, DZIP1, PHC2, IL23R, RUNX1, LCMT1, APBB2, TRIP6, CCNG1, BRI3BP, PAQR3, NIPAL2, LDHD, PLCD4, EEF1B2, SNRPA, PCSK2, EPHB3, ATP8A1, CCL17, SCHIP1, AKAP13, NPHP4, SPATS1, SLC41A2,
CLIC4, LINGO2, CASP7, LDB2, GABPB2, CNTN2, CDK5RAP3, SNRNP200, ABRAXAS1, PDSS2, CSF2RBP1, SMURF1, SNW1, CDA, NDUFB5, SPINT4, RNF14, UBAP2L, ARSB, UBE2E3, PGF, SMURF2, ABCB10, KLHL20, B4GALNT2,
HSD3B7, CCNA1, PARD3, SHC2, GGT5, ANO2, EPYC, CDK14, ARL8B, CREB1, H4C12, CNTN1, RNPS1, PEF1, PSPC1, GLUL, CABP7, ASB4, TYMP, RNF144B, ELMOD3, GSS, NEU2, MTERF4, SPON1,
ONECUT2, MBP, HNF4G, DGKG, ADGRA2, TMEM54, OBSCN, QDPR, AFM, FSCN1, RASGEF1A, ZC3HAV1, KCNIP4, ELAVL2, PFN1, ZNF385A, DEFB103A, NRG3, HAPLN2, NTRK3, MEGF9, IGF1R, TGS1, KCNH8, SGCD,
NAV1, CAPN3, DPYD, IKBKB, ANXA11, CPNE6, AFMID, MITF, PTGDS, P2RX5, MEGF6, PRKCA, ADAM1B, ATG16L1, CLIP4, SLC28A1, MAST3, NRROS, CDK2AP1, LMO3, NISCH, UBE3C, ZBTB9, ST3GAL3, SH2D4B,
TTYH1, NFATC3, CMKLR1, ERLIN2, MAP7D1, CEP41, UBE2V1, GRP, GPC6, SLC17A7, GPR6, CCL22, MADCAM1, HFE, PHKG2, NOL3, SDC2, UPP1, PCDHGB7, KRTAP6-1, LHX5, PKIB, RIN2, MYH14, TM4SF1,
SAMD12, ABT1, NR2F6, COL9A2, SYN2, PAQR7, XRCC5, COL5A1, GPR37, ZIC4, VSX1, RPS6KA2, EFNB3, PIK3CD, HS3ST5, NFIB, PPP6R3, RFC2, GPR45, KDM4B, REPIN1, CDK11B, CCDC91, PRKAG1, ABTB3,
RCAN2, PKD1L2, PALM2AKAP2, CUEDC2, KDM1B, DIRAS2, MMP10, MYT1L, NEUROD2, SGCB, TFDP1, KCNJ6, COL27A1, CLCN7, SOX2, NPR1, ZMYND8, STOX2, DXO, HOXB3, BNIP1, ATL1, DNM1L, RNF122, CTNND2,
PPP2R5B, FSTL4, TMEM106B, COX8A, P3H3, AVPI1, UPK3A, BET1, OPRK1, CYCS, TRAP1, NDST2, GALNT7, ASNSD1, PITX2, MSI2, LIMA1, CDCA5, COL18A1, MUSTN1, NCS1, THPO, AHNAK, KBTBD11, SETD5,
HMGCS2, WNT11, PLA2G4F, CDHR5, GYPA, CLEC4D, GPR88, CNOT6, AHCYL1, APOH, BAHCC1, SERPINB9, NSFL1C, GALNT9, IGF1, VSNL1, PDE3A, TMEM132A, KPNA1, MRPS33, BSND, POLRMT, SLCO5A1, RB1CC1, MLF2,
NUDT3, PPT2, TRRAP, PTPN5, BCL2L2, RHOH, THUMPD2, NBL1, TRMT10B, ASZ1, LHX4, ELMOD2, GPR162, AAK1, CYB5B, FOXL1, NDUFB4, ADAMTS8, LZIC, XPA, ELAVL4, EGLN3, MPZL1, TEX22, CCL3,
CNDP2, PGM2L1, WIF1, RNH1, AFG3L1P, TYROBP, SEMA3G, ZNF276, RASGRP2, DYNLL1, OMA1, MECOM, LYPD2, EPX, UBAC2, IGSF9, WIPI2, RASSF8, TANC1, SCPEP1, NANOG, PPIL1, M6PR, LCP1, CX3CL1,
DAAM1, MYT1, UNC93A, ELK4, PPP1R16B, NCOR2, CLK1, SIM1, FGF5, DNMT3A, B4GALNT1, ANKRD53, MAPK8IP1, DRG2, GSTT2, ARHGEF10L, GTF3C3, DDC, PNPO, AEN, SPIRE2, XKR8, TSC22D1, GDNF, HHAT,
SLC23A2, DNMT1, LIMK1, RUFY1, GRB7, JPH3, PPP1R2, PODXL2, IRF4, INMT, SAP30BP, STARD10, WDR53, WDR5, CAB39L, STYK1, KAT6A, TRIB3, ADGRL1, DLK2, JAM2, PBRM1, HIP1, EPC1, HOMER2,
ITGB2, EEF1E1, CHCHD3, TMEM131, CLSTN1, FUT8, EHD4, TAB1, MATN4, LRRTM2, TMCO4, RXRG, COLGALT2, CLASP1, PRDM5, SHANK3, TMEM119, PSMC2, F2RL3, SIPA1L2, ADAMTS17, PIKFYVE, PKD2, ALDH1L2, RAB10,
JSRP1, STIM1, AP2A1, GRAMD2B, STRADB, MDFIC, SGPP1, DPYS, RFXAP, LANCL2, TADA1, SLC5A2, CARD10, SLC5A10, NUP133, ERN2, MTERF1, BPI, UGCG, IFT56, ARHGAP35, SCRG1, PPIA, KBTBD3, PDS5B,
TBC1D12, SGSM1, GNG8, MAP3K13, FRY, DDX19B, ARFGAP1, SYMPK, GCGR, DICER1, PRKACB, MXD4, PSMA5, KLHL27, KCNA2, NAA35, NDUFA12, QRFP, CD82, PRKCQ, CCDC66, EBF2, PPP3R2, FADS1, APOD,
CREB3L2, ADSL, LSM4, CALCB, EPM2A, ADAM15, LOXL4, ABTB1, SLC38A1, DHX37, TIPRL, FGFRL1, METTL4, PLXDC2, FOXN1, LRRFIP1, BIRC5, ALS2, GOLGA1, GALNT11, NUP205, SLC4A1AP, PTPRZ1, ITGB7, OXR1,
CDK9, NOL4, HRC, KYNU, ZHX3, F2, NDUFS6, AHSG, AATF, CDV3, CCKBR, MARK1, DEK, TMEM65, RMND5B, APBA3, CALM1, LAMC1, MMEL1, TMEM121, DRG1, LDB1, SWAP70, IL24, AIP,
CORO2A, TMCC1, ADAMTS2, HNRNPK, PHACTR3, FOXN3, WNT2B, RASGEF1C, ARID1A, FBXO46, PMP22, RAB25, GNG12, WDR19, GSN, CTBP1, SLIT1, WNT10A, UNC5B, PLAC9, PROCR, NR1H2, ITPR1, PI15, SAFB2,
OCA2, SMG6, LRBA, NUP160, GIPC2, PPP1CA, TNFAIP3, MALL, REEP5, RPP14, DCTN5, CPE, RXFP4, ZFP41, CD180, ARL14, ALDH4A1, INPP4A, ANP32E, PCNT, IGF2, NPAS4, AAAS, UNCX, CASP4,
VPS25, NCOA7, DUSP10, MATR3, MCM10, TUBB4B, ERI1, OMP, IFNA5, ZBTB12, ATP6V0E2, CD8A, TCF3, COPE, NHERF2, WRAP73, CLCA1, EPS8, USP29, POLR3F, DNAJC6, PTPN18, SOX6, EIF3C, INSR,
MAPT, ZFPM2, TXNL1, CUEDC1, TPTE, XAB2, NUCLEOLIN, PTP4A1, RPL7A, ZDHHC7, UFC1, RNF19A, TRIM44, MAST1, LRRC55, LTBP1, SLC35B1, ANGPTL1, TGFB2, SEC14L2, SLC27A1, STAB1, ATP1A3, CNNM3, SERINC5,
NDUFB7, TPD52, IK, RAP1GAP2, PGLS, KLK6, MED15, PLD5, PADI4, RSPO4, MAPK10, SGMS1, TNFAIP6, ABI2, RNF43, TASP1, KSR2, EPRS1, ESPN, TNS3, VEGFA, IL11, FGFR1OP2, IRF3, DBNL,
KCNRG, FLG2, RAB7A, INCENP, ERRFI1, LRPAP1, STX6, STK17B, S100A14, SCUBE2, CH25H, FTCD, PDZRN3, ZDHHC16, OSR2, MYADM, HAUS2, CCT3, CFAP184, PEX12, PAN3, AMBP, SH3BP5, CABP5, CRYBA1,
COL13A1, SURF6, CASQ2, TANC2, NUP155, TERT, GRHL2, STC2, BSCL2, AP2A2, LPP, DCAF10, SMAD5, IDH3B, EN2, SSC4D, MAP3K7, SLC16A3, CD40, LHX9, LHX1, SFXN5, HVCN1, NTNG1, CTBP2,
FURIN, SARDH, BLOC1S6, TMEM116, UPK3B, TRAPPC12, GPR37L1, TRIM69, ADAM8, WDR33, ACOT1, GOPC, MUC5B, SLC44A2, EVI5, CDC23, COL24A1, LEAP2, FBXO3, SAMM50, HK1, RPS13, ELAVL1, SNAP29, PDGFRL,
KCNE1, PIAS2, TTC14, FBXL15, KLF15, SAFB, F13B, SLC22A3, CD300LD, DEFB4A, BLOC1S2, COL6A1, CCT6A, COL20A1, TRPM1, CCDC70, DRD3, PCDHGA3, MSR1, MGST2, ADGRE5, GALNT2, PAX8, SREBF1, ARHGAP30,
GABRB2, VPS41, PRPF18, IGSF3, PACS1, FKBP9, CENPC, MAP4K2, RAC2, CYTH1, DGAT1, EIF2AK4, ANKRD16, ERC1, PJA2, HOXC10, RHOF, OGDH, SIRPB1, BTBD1, GRK1, PRPSAP1, TACR1, PTPRO, SLC25A19,
SMUG1, TGM5, PHF21A, MT4, SVIL, YME1L1, SCARA3, MAD2L2, SFN, ATP2B2, NXPH2, IGFALS, BMP1, VMO1, RND2, KYAT1, SLC6A2, KCNA5, ADRA1B, RPS27, CES5A, LGI2, AGPAT2, MRTFA, FGF23,
ATOH1, KDM5C, HNRNPUL1, TOMM40L, ARAP1, TAOK1, TLR6, TRPM2, RACK1, LAT, CKAP2L, FXYD5, TEAD4, BAP1, PPEF2, RBM34, TNFRSF17, TNFRSF18, CEBPA, ANLN, LSG1, SEMA5A, ALG1, CXCL11, XKR7,
EXOC7, NRIP3, TIMM13, IFT20, ATP6V1G1, SUMF2, ODF2, SLC9A1, ZFYVE16, RNF130, RMND5A, SLC33A2, BPGM, MAEA, SCUBE1, ASB15, NFATC2IP, LORICRIN, PTPA, CCDC81, AARD, KDM4C, EPS8L2, ASF1A, KIF2C,
AP3B1, PLA2G10, PFDN4, LRPPRC, SLC14A1, ZBED4, SYNPO, IBSP, TUSC3, ASB6, RGS20, PSAT1, KCNK3, MSRB3, ELN, CIDEB, LIG1, SMOC2, HCST, NAA40, NEDD4L, RAP1B, GPHB5, GARNL3, RAB3A,
ARHGAP29, MKI67, RNF183, GSTM5, BHLHE40, TUBB6, PFKFB2, USP14, MET, SCN9A, COX11, CPA4, MGLL, CAMK2A, DSPP, MICAL2, ACTR2, SLC34A3, ETHE1, BTF3L4, WFDC3, ATF7IP2, PCDHGA1, TM2D2, EBNA1BP2,
TRAT1, PITPNC1, PRL, FGD5, PLCXD1, STYX, WDR75, ADAP2, ACADM, MRPS11, PRKAA1, QRICH2, PRPF38B, CD27, HIF1A, MYO5B, COQ4, KLHDC2, MYOT, CELF2, WDR43, RAB1B, NUDT15, PSMC6, SFI1,
CD151, EDAR, LYAR, COG7, H1-5, RTP2, PPTC7, GTF2H3, MMP9, H2BC6, NARS2, LGALS9, GATA5, UOX, NAALAD2, SENP7, SRXN1, DDX17, VKORC1, IFT122, FLNC, DLL1, CPEB1, REPS1, PCMTD1,
PCDHB2, FBXO15, XRRA1, AFG1L, RDM1, CYLD, TXN2, ASAP3, NEMF, FST, GABARAPL2, DDX56, RNF44, RALGDS, ABR, KRTDAP, ILF3, FAM3D, RAB17, KCNIP2, TFRC, GEMIN5, APOC2, MPPED2, CUZD1,
PAG1, HMGA1, SLC30A1, ROGDI, SOX12, ECHDC2, PSEN2, TSPAN13, NRXN3, PHF10, CD14, ELMO1, YPEL5, ADD2, VWF, CERT1, GABRG2, HSP90AA1, RARG, EDF1, SLC35F4, SLA2, WNT6, NUP153, STARD5,
RPS6KA1, RPL23A, CRYZ, TARBP2, TSPYL4, CRISPLD1, RRBP1, NPLOC4, BHLHA15, SRSF11, SMYD2, PTPN14, TYW2, PALMD, WNT7B, LARP4B, CACNG3, DNER, NIN, MAP2K3, CD55, AURKC, LTBP2, RARS1, HASPIN,
GCLM, PPP1R13B, SPP2, UHRF2, KDM1A, OTUD7B, CXCR2, KSR1, TERF2IP, TRIM25, IL6, GLUD1, FGF18, MGAT5B, TWF1, CST3, TRIM2, POU6F2, KLHDC4, SCAMP3, PTN, HNRNPD, CASC3, ACVR2A, DGCR6,
WSB2, LRRC8D, TRIM47, RPS3A, LPAR6, FGR, HRH3, CYP27A1, ACOX3, MYEF2, ADM, DDT, SNAPC4, TMEM59, DECR2, DOLPP1, C1QC, CFLAR, GPR139, SDHAF3, SMARCD3, NHERF1, YWHAG, CNNM4, LCN8,
GP5, GAL3ST2, ARG1, OXCT1, PLA2G5, RPL29, TRIM8, POP1, ZFP30, ADRA1A, SH3TC1, VPS37B, SLBP, PAN2, CRY2, FYTTD1, TMEM52, CD248, MLXIPL, SLC71A2, IL17RD, RHOJ, EIF5A, RCOR2, CEP57,
SLC33A1, PPIH, GPR17, CRYBB3, SCLY, SYNC, SLC27A2, ADAM17
